# Kdm2a (lysine (K)-specific demethylase 2A)

Organism: Mus musculus
Source: ChIP-Atlas target genes
Method: ChIP-seq peaks within 5 kb of the transcription start site, averaged over public experiments; at most 1,000 genes are listed

Genes ranked by mean peak score (1000):
Cldn34d, Tcstv3, Brox, Aida, Tmem125, Abhd6, Sfi1, Asmt, Or6c213, Exosc6, Polg2, Kpna1, Duxf4, Dux, Aadacl2fm1, B3glct, Rhot1, Maml1, Btbd6, Pdf, Natd1, Lmln, Or6d15, Rnf225, Dennd4c,
Urgcp, Hint1, Elobl, Il31ra, Epn1, Zbtb11, Zfp978, Setd6, Rnf187, Slc25a10, Vps4a, Cep78, Or4b13, Or10z1, Larp1, Lipt2, Cox18, Lrp11, Fbxl17, Wscd1, Eci1, Cdr2l, Zfyve9, Mrps24, Dlg3,
Atmin, Htra4, Afg2b, Tedc2, Tmem245, Stap2, Mpnd, Mrpl12, Crlf3, Fndc10, Npm3, Capn5, Itprid2, Ttll3, Stimate, E130308A19Rik, Psen1, Nat10, Fgfbp3, Dhrs13, Matr3, Usp6nl, Atp13a1, Tlcd3a, Cbfb,
Mmp15, Polr1f, Relt, Pard3, Scgb1b3, Map4k5, Atl1, Cdk5r1, Tbc1d9b, Amdhd2, Ccdc88a, Yipf2, Timm29, Ndel1, Fam177a2, Fam177a, Entrep2, Extl3, Arpp19, Epb41l3, Ulk2, Hjurp, A730008H23Rik, Zfp2, Specc1,
Grsf1, Sft2d3, Garre1, Nae1, Fbxw9, Ca7, Cep68, Kansl1, Dnajc19, Sirt7, Plscr4, Edem1, Rundc3b, Fkbp5, Secisbp2, Notch2, Hnrnph1, Abcb10, Ube2g2, Rasal2, Rcc1, Man2c1, Ermp1, Actr3b, Wwc1,
Spry1, Cldn34c4, Pomgnt2, Qng1, Phtf1, Utp18, Sfswap, Mbtd1, Pkp4, Dtwd2, Cnih1, Ccdc148, Fzd9, Rapgef5, Slc30a5, Twsg1, Dennd5b, Crk, C130074G19Rik, Prkcz, Etaa1, Ttc14, Slc26a8, Mapk14, Lrrc58,
Arhgap44, Tarbp1, Gpam, Ranbp2, Rab6a, Ptger1, Pitpna, Nadk, Myo5c, Zfp523, Smtnl2, Or10q12, Hace1, Dynll2, Scand1, Mapk9, Cnbd2, Cecr2, H2az1, Dnajb14, Rbms1, Cyb561, Slc72a1, Lysmd2, Smim10l1,
Rad23a, Irf1, Cluh, Ccnj, Usp13, Pnpla8, Cdk13, Efnb2, Fbxl14, Orc2, Cpsf1, Tspan13, Usp1, Ube2g1, Rpp21, Taok1, Sap30l, Bltp3a, Donson, Ikzf1, Wipf1, 4933428G20Rik, Ern1, Ankrd10, Ep400,
Asap2, Tmpo, Mri1, Smarce1, Slc27a3, Map2k4, Colgalt1, Scmh1, 2510002D24Rik, Amfr, Trim27, Slc22a23, Sac3d1, Dnaaf2, Hs6st3, Ythdf2, Rffl, Itgav, Atp6v0c, Phykpl, P3h4, Fnbp1l, Fkbp10, Zc3hav1l, Sema7a,
Elk4, Grk2, Aplp2, Adar, Samd10, Prpf6, Wwox, Smim14, Otud1, Galnt7, Ankrd9, Rbm17, Clock, Xtbd1, Cbx2, Tmem229b, Stard7, Mansc4, Klhl42, Galnt9, Camsap2, Meaf6, Zfp575, Ncoa3, Ethe1,
Syt9, Stat5b, Rai1, Tmem223, Tmem179b, Mtfr2, Coq2, Zbtb38, Cdan1, Uggt2, Sp6, Tor1a, Purb, Gabra5, Tlk2, Cmtm4, Rufy2, Mtmr3, Esco1, Ube2d1, Tnk2, Faap100, Macir, Gpr135, Aldh5a1,
Trp53inp2, Spin2d, Sanbr, Trp53inp1, Macroh2a1, Igfbpl1, Fam53a, Jade1, Ube2m, Mtx2, Chmp2a, Ypel5, Zdhhc2, Fam98c, Dnaja2, Tent4b, Tfdp2, Xbp1, Gabpb1, Znhit2, Mrpl49, Fau, Smox, Fnip1, Endog,
Prag1, Ltbp1, Hipk3, Pawr, Gramd2a, Gadd45gip1, Crtap, Selenot, Ppp3cb, Oog1, Gm2042, Smad1, Rptor, Tmcc3, Pkd1, Fbxo22, Cdc16, Xpo4, Smurf2, Slit3, Mettl25b, Klhl8, Isg20l2, Stox2, Fibp,
Eml1, Ccdc85b, Caap1, Tsen15, Syt12, Rab43, Ppa2, Ubqln1, Pskh1, Dcakd, Dag1, Casd1, Vps52, Rps18, Cab39, B3galt4, Prkar2a, Gps2, Nefh, Brpf1, Ap1b1, Lamc1, Eml5, Tdrd3, Elmo1,
Susd6, Marveld2, Stk24, Sestd1, Cnksr3, Celf1, Wdr45b, Plaa, Mmgt2, Lrrc75a, Slc15a4, Xpo6, Pofut4, B3gnt9, Scai, Lacc1, Ccdc122, 2310061I04Rik, Nedd4l, Polr3e, Mtarc2, Kmt2a, Habp4, Etnk1, Eid2,
Cenpv, Amph, Rrs1, Ptpn11, Glo1, B4galt4, Adhfe1, Tead1, Aftph, Ago3, Gm38538, Piezo1, Nudt19, Snx9, Bcl7a, Ube2o, Siva1, Pkn2, Nxn, Lrrc47, Pygo1, Dph7, 2310033P09Rik, Wasf3, Ror2,
Mrpl15, Fam117a, Nsmce4a, Malsu1, Arid4a, Ret, Phc3, Zdhhc3, Tmem120b, Exosc7, Dnajc1, Nrf1, Ski, Neto2, Ahr, Aff4, Rpn2, Mroh8, Gp5, Snapc5, Atp9b, Adcy9, Nxf1, Usp43, Sspn,
Ninl, Lig3, Snta1, Kdm3b, Zfp3, Tnpo1, Serpinb6a, Sec24a, Ripk1, Uri1, Nalcn, Man2a1, Kdm1a, Gm1979, Fgfr1, Camk2b, Tmem267, Tmem131l, Gclm, Zfp638, Smarcc2, Raph1, Paip2, Ksr1, Adra1d,
Timmdc1, Tcf12, Plekha1, Fbxo21, Plcg2, Map3k5, Gdf1, Elf2, Zbed4, Nfatc3, Wdr4, Rrp1b, Hsf2bp, Tmem60, Phtf2, Fbxl20, Fancd2os, Brk1, Snx30, Galnt1, Clasp2, Cdk17, Aspm, Ppig, Nploc4,
Deptor, Cdk19, Wdr41, Pls1, Rasip1, Ralgps2, Psmd11, Gpr62, Fam171a1, Lrrfip2, Ubp1, Shisa6, Pdcd7, Mrps30, Apba2, Adpgk, Or4f62, Elavl1, Vti1b, Lats2, Sh3gl2, Synm, Rdx, Rb1cc1, Elovl7,
Cnnm1, Ckap2, Bbx, Vps37a, Syne2, Map3k3, Klf1, Kcnk1, Cnot7, Ankrd13c, Tjp1, Stim2, Pik3c2b, Nsd3, Naxe, Letm2, Gne, Fam8a1, Eri1, Ccsap, Rrbp1, Pigw, Pafah1b1, Myo19, Ksr2,
Brd3, Asic2, Stard3nl, Nup93, Ei24, Chd1l, Agps, Nanos1, Rhobtb3, Fkbp4, Nudc, Klhl21, Ggt7, Acss2, Rabggtb, R3hcc1, Msh4, Knop1, Iqck, Acsl1, Abr, Styx, Pan3, Lrig3, Mgat5b,
Mapk8ip3, Fzd2, Btaf1, Srsf11, Ndfip2, Macroh2a2, Lrrc40, Rsbn1l, Marchf5, Kctd5, Dcp1b, Cpeb3, Smo, Sgf29, Lipo3, Klc1, Cdv3, Tlk1, Pcolce2, Pacs2, Fbxw11, Acin1, Pcnx1, Slc35d1, Gmcl1,
Bean1, Tubd1, Swap70, Rps6kb1, Ptpn12, Prpsap1, H6pd, Zfp24, Snx14, Rnf19b, Rasa2, Prr5, Dapk3, Appl1, Ube2n, Slc12a6, Scamp1, Nop10, Fam171b, Cd2ap, Ccne2, Lrrc59, Lgalsl, Fgf18, Dlgap4,
Afg3l2, Sik2, Znrf3, Sapcd2, Scaf11, Mcat, Gpr27, Dym, Tango6, Syndig1, Secisbp2l, Rad54l2, Pm20d2, Clstn1, Tbc1d2b, Rufy3, Cnot11, Zfp664, Tbx21, Pdpr, Nudcd3, Micu3, Kcnma1, Ccdc92, Vezf1,
Plekha5, Atp10a, Naa20, Kifap3, Appbp2, Hectd1, Cnr1, Cnot2, Erdr1x, Ddx39a, Vps13b, Syngr2, St3gal5, Sh3bgrl2, Senp8, Myo9a, Csnk1d, Stxbp4, Cox11, Sh3rf1, Lonrf1, Kmt5b, Ipo11, Hsd11b2, Adamts2,
Ryr2, Ppp4r3a, Nek9, Zfp786, Tars3, Taf10, Nup54, Naf1, Chd8, Zc3h7a, Xylt1, Tubb6, Tmtc4, Rab34, Proca1, Jak1, Furin, Vps36, Sertad2, Kcnj12, Ibtk, Celsr1, Marchf8, Dse, Fmnl2,
Fxn, Prmt2ip, Mtcl2, Sh3pxd2a, Itgb1, Gpr75, Cyfip2, Cep135, Vmn2r4, Spns2, Pigl, Ncor1, Dennd4b, Trim7, Snx4, Or51f1e, Ythdc1, Ss18l1, Psma7, Tmem158, Stim1, Slc27a4, Ptprj, Nbn, Usp34,
Epop, Ark2n, Zfp82, Tysnd1, Gnmt, Phlpp1, Arf4, Adrb3, Rnf14, Rfc1, Prmt3, Dck, Cdyl2, Bcas2, Pex39, Sipa1l1, Rpap3, Ppp4r1, Ddhd2, Cobll1, Cers2, Cdh24, Cdc42se2, Cd63, Anxa9,
Psmc2, Dnajc2, Otud4, Cry1, Dnajc10, Nphp3, Esyt2, Atad2b, Slc16a1, Pfn2, Hivep1, Zfp592, Slc16a6, Rras2, Nrxn1, Arsg, Tsg101, Rev3l, Map10, Cebpd, Atp11b, Tbc1d12, Nprl3, Kif1b, Fjx1,
Fam117b, Ankle2, Pgam5, Pam16, Numa1, Hsd17b4, Eri3, Cfl2, Cds2, B4galnt3, Pcmt1, N4bp1, Mrps26, Mier3, Cul1, Ak3, Tdrp, N4bp2, Myo15b, Hhex, Sec24b, Rnpep, Pdik1l, Fam222a, Bmp8a,
Tcp11l1, Rbm22, Prkar2b, Pin1rt1, Mrpl22, Lonrf2, Gemin5, Fbrsl1, Dpp8, Ttc3, Spint1, Prr7, Pigp, Kctd12, Dync1li2, Vezt, Twf1, Stx8, Srr, Smg6, Ptges2, Nkain2, Fgd6, Cfap52, Aebp2,
Plcg1, Med12l, Tmem11, Snx16, Itfg2, Gapvd1, B4galnt1, Adam23, Tob1, Tmem44, Tmem165, Phf20, Zfp119b, 2310022B05Rik, Wasf1, Tmem240, Plxdc1, Frmd5, Dusp14, Cdc40, Rnf2, Kat2b, Gas2, Fancf, Whamm,
Stau1, Rnf180, Ppp2ca, Ppp1r3e, Ktn1, Galnt2, Fsd2, Elmod2, Ehmt1, Vamp3, Ubtd2, Tsn, Mcph1, Kdm7a, Tm9sf2, Pdcd2, Ccnb2, Scaf8, Pms1, Peli1, Ormdl1, Oasl1, Gls2, Ago2, Zbtb25,
Zbtb1, Rbm33, Ppp6r1, Pet117, Kat14, Guf1, Slc6a17, Seh1l, Lgr4, Kbtbd8, Dennd6a, C2cd4a, Usf2, Tbca, Slc4a7, Scaf4, Frg2f1, Foxj3, Atrn, Sun2, Sema4d, Psmd7, Nek7, Inpp5e, Elavl2,
Cdc42, Pxylp1, Hdac2, Zfp622, Zdhhc1, Zdbf2, Rmnd5a, Loxl1, Gm5784, Dazl, Btbd1, Fnbp4, Ca2, Reck, Rab24, Prelid1, Pgk1, Pgap2, Pank2, Nup98, Lpcat4, Eif4ebp2, Dapk1, Snrpa1, Fut2b,
Ogfrl1, Fyn, Tmod2, Spdya, Senp6, Nol7, Cuedc1, Wrnip1, H13, Gm21297, Wdr33, Slc27a2, Imp3, Acer2, Scfd1, Coprs, Adora2b, Spata1, Hoxd1, Gng5, Zmynd19, Ostf1, Nmrk1, Casc3, Zdhhc13,
Sfmbt1, Ryk, Galr3, Sycp1, Slc30a9, Pdcd5, Mmadhc, Lsm14a, Lrrn4, Fem1b, Eps8, Uqcrh, Spg7, Lrrc41, Htr1d, Fdx1, Ccny, Ccni, 2010109A12Rik, Rnf169, Rapgef1, Zfp407, Unc50, Trim24, Tbc1d4,
Slc24a2, Ric1, Lpcat1, Large1, Coa5, Cerk, B4galt6, Adamts8, Zdhhc17, Resf1, Ptp4a2, Igdcc3, Ephb6, Brd4, Ttc9, Sh3bp4, Pdia3, Fmnl1, Catsper2, Wee1, Vcp, Txndc5, Rfng, Rac3, Gps1,
Ddx4, Ado, Cdh4, 1700016H13Rik, Nfkbia, Lats1, Kcnq3, Doc2b, Ankrd44, Prrg4, Mier1, Heatr4, Gatad2a, Acot2, Rp9, Pdlim5, Nit2, Man1c1, Lnpk, Keap1, Gjd3, Fbxw4, Atp1a1, Wdr83os, Wdr83
